dysembryoplastic neuroepithelial tumor
Xenopus tropicalis, Alliance of Genome Resources disease annotations

A rare brain tumor that occurs in children and is characterized by long-standing, intractable partial complex seizures.

Identifier: DOID:2679
Synonyms: DNET; DNT; dysembryoplastic neuroepithelial neoplasm; dysembryoplastic neuroepithelial tumour
Parent terms: is a central nervous system benign neoplasm; is a high grade glioma
Evidence codes: IEA electronic annotation

Associated genes (1):
- braf (B-Raf proto-oncogene, serine/threonine kinase): implicated via orthology, IEA based on BRAF (Hsa)
